Organism: Homo sapiens
Source: miEAA, miRWalk Pathways mature

microRNAs (177):
hsa-let-7a-5p, hsa-let-7b-5p, hsa-let-7c, hsa-let-7c-5p, hsa-let-7e-5p, hsa-let-7f-5p, hsa-let-7g-5p, hsa-let-7i-5p, hsa-miR-100-5p, hsa-miR-101-3p, hsa-miR-101-5p, hsa-miR-103a-3p, hsa-mir-106a, hsa-miR-106a-5p, hsa-mir-106b, hsa-miR-106b-5p, hsa-miR-107, hsa-miR-10a-5p, hsa-miR-10b-5p, hsa-miR-122-5p, hsa-miR-1226-3p, hsa-miR-1229-3p, hsa-miR-124-3p, hsa-miR-125a-5p, hsa-miR-125b-5p,
hsa-miR-126-3p, hsa-miR-1260b, hsa-miR-128-3p, hsa-miR-1285-3p, hsa-miR-1296-5p, hsa-miR-130b-3p, hsa-miR-132-3p, hsa-miR-133a-3p, hsa-miR-135a-5p, hsa-miR-141-3p, hsa-miR-143-3p, hsa-miR-144-3p, hsa-miR-145-5p, hsa-miR-146a-5p, hsa-miR-146b-5p, hsa-miR-148b-3p, hsa-miR-149-3p, hsa-miR-149-5p, hsa-miR-150-5p, hsa-miR-151a-3p, hsa-miR-153-3p, hsa-miR-155-5p, hsa-miR-15a-5p, hsa-miR-15b-5p, hsa-miR-16-5p,
hsa-miR-17-3p, hsa-miR-17-5p, hsa-miR-181a-5p, hsa-miR-181b-5p, hsa-miR-181c-5p, hsa-miR-181d-5p, hsa-miR-182-5p, hsa-miR-184, hsa-miR-185-5p, hsa-miR-18a-3p, hsa-miR-18a-5p, hsa-miR-18b-5p, hsa-miR-191-5p, hsa-miR-192-5p, hsa-miR-193a-5p, hsa-miR-193b-3p, hsa-miR-195-5p, hsa-miR-197-3p, hsa-miR-19a-3p, hsa-miR-19b-3p, hsa-miR-200a-3p, hsa-miR-203a-3p, hsa-miR-205-5p, hsa-miR-208a-3p, hsa-miR-208b-3p,
hsa-miR-20a-5p, hsa-miR-20b-5p, hsa-miR-21-5p, hsa-miR-212-3p, hsa-miR-214-3p, hsa-miR-215-5p, hsa-miR-216a-5p, hsa-miR-217-5p, hsa-miR-22-3p, hsa-miR-221-3p, hsa-miR-222-3p, hsa-miR-23a-3p, hsa-miR-23b-3p, hsa-miR-24-3p, hsa-miR-25-3p, hsa-miR-26a-5p, hsa-miR-26b-5p, hsa-miR-27a-3p, hsa-miR-28-5p, hsa-miR-296-3p, hsa-miR-298, hsa-miR-299-5p, hsa-miR-29a-3p, hsa-miR-29b-3p, hsa-miR-29c-3p,
hsa-miR-302a-3p, hsa-miR-302b-3p, hsa-miR-302c-3p, hsa-miR-302d-3p, hsa-miR-30a-5p, hsa-miR-30c-5p, hsa-miR-30d-5p, hsa-miR-3144-3p, hsa-miR-32-5p, hsa-miR-320a-3p, hsa-miR-320b, hsa-miR-324-5p, hsa-miR-331-3p, hsa-miR-335-5p, hsa-miR-340-3p, hsa-miR-342-5p, hsa-miR-345-5p, hsa-miR-346, hsa-miR-34a-5p, hsa-miR-34b-3p, hsa-miR-34b-5p, hsa-miR-34c-5p, hsa-miR-361-5p, hsa-miR-363-3p, hsa-miR-372-3p,
hsa-miR-374a-5p, hsa-miR-376a-3p, hsa-miR-378a-3p, hsa-miR-380-5p, hsa-miR-3929, hsa-miR-421, hsa-miR-423-3p, hsa-miR-423-5p, hsa-miR-424-5p, hsa-miR-425-5p, hsa-miR-429, hsa-miR-449c-5p, hsa-miR-451a, hsa-miR-454-3p, hsa-miR-484, hsa-miR-485-5p, hsa-miR-494-3p, hsa-miR-503-5p, hsa-miR-504-5p, hsa-miR-505-5p, hsa-miR-515-3p, hsa-miR-519a-3p, hsa-miR-519b-3p, hsa-miR-519c-3p, hsa-miR-519d-3p,
hsa-miR-519e-3p, hsa-miR-520a-3p, hsa-miR-520b-3p, hsa-miR-520h, hsa-miR-532-3p, hsa-miR-572, hsa-miR-605-5p, hsa-miR-608, hsa-miR-612, hsa-miR-615-3p, hsa-miR-622, hsa-miR-639, hsa-miR-654-3p, hsa-miR-657, hsa-miR-675-5p, hsa-miR-7-5p, hsa-miR-708-5p, hsa-miR-744-5p, hsa-miR-877-3p, hsa-miR-885-5p, hsa-miR-9-5p, hsa-miR-92a-3p, hsa-miR-93-5p, hsa-miR-942-5p, hsa-miR-96-5p,
hsa-miR-98-5p, hsa-miR-99a-5p

microRNA set: P04398 p53 pathway feedback loops 2
